Organism: Homo sapiens
Source: Harmonizome dataset DisGeNET Gene-Disease Associations
Set type: disease
Association: gene-disease associations curated from genetic association studies
Measurement: genetic association by data aggregation from genome-wide association and other genetic association studies

Genes (11):
- AFAP1 (actin filament associated protein 1)
- APC (APC regulator of Wnt signaling pathway)
- NTHL1 (nth like DNA glycosylase 1)
- PLB1 (phospholipase B1)
- PLA2G1B (phospholipase A2 group IB)
- MSH3 (mutS homolog 3)
- MUTYH (mutY DNA glycosylase)
- PTGS2 (prostaglandin-endoperoxide synthase 2)
- FAP (fibroblast activation protein alpha)
- YWHAZ (tyrosine 3-monooxygenase/tryptophan 5-monooxygenase activation protein zeta)
- PLA2G2A (phospholipase A2 group IIA)

Set: Familial Adenomatous Polyposis
An autosomal dominant disease that is caused by mutations in the APC gene and involves formation of numerous polyps in the epithelium of the large intestine which are initially benign and later transform into colon cancer. (Human Disease Ontology, DOID_0050424)
Link: https://www.disgenet.org/browser/0/1/0/C2674616
